Organism: Macaca mulatta
Source: Gene Ontology annotations
Aspect: biological process
Evidence codes: IEA electronic annotation

Genes annotated directly (1):
- SIRT2 (sirtuin 2): involved in, IEA

Further genes annotated to more specific terms (3):
FGF3, FGF8, TGFB1

GO term: negative regulation of striated muscle tissue development
Any process that stops, prevents, or reduces the frequency, rate or extent of striated muscle development.
Identifier: GO:0045843
Synonyms: down regulation of striated muscle development; down-regulation of striated muscle development; downregulation of striated muscle development
Parent terms: is a regulation of striated muscle tissue development; is a negative regulation of muscle organ development; is a negative regulation of muscle tissue development
Regulates: negatively regulates striated muscle tissue development
Child terms with annotated genes: negative regulation of skeletal muscle tissue development (1); negative regulation of cardiac muscle tissue development (2)
